Organism: Danio rerio
Source: FishEnrichr library GO Biological Process GeneRIF Predicted zscore
Set type: genes predicted for the term from their co-expression with genes already linked to it

Genes (99):
gna12a, mmp2, eng, myo1cb, dpt, myo1ea, gas6, csrp1a, tnfrsf1a, ptges, fzd2, mcamb, cyp26b1, tpm4a, igf2b, esama, aldh1a2, quob, tmem88a, adgra2, socs3a, epas1b, dysf, tie1, foxc1b,
pkd2, jdp2b, plod1a, ctsk, mmp14b, hes1, egr1, il4r.1, piezo1, ltbp3, heg1, mmp15a, sparc, rhoua, tlr5a, cdh5, creb3l2, itgb1a, vclb, notch1b, mdka, bmp10, loxl3b, dll4, dusp6,
egfra, hlx1, prdm5, cavin1b, tgfb1a, etsrp, sox18, tlr5b, wt1a, foxc1a, cav1, fhl1b, ehd1b, spry4, ahr2, fn1b, fn1a, gadd45ab, egfl7, serpine1, hspg2, snx5, mafba, acvrl1, ednraa,
col12a1a, macf1a, ddit3, sdc4, fosl2, klf6a, ccdc80, smad1, kank3, il6st, kdrl, pdgfrb, msna, col12a1b, flt1, cxcl18b, trpv4, wt1b, kdr, tgfb3, robo4, mmp14a, flt4, aqp1a.1

Set: dorsal aorta morphogenesis (GO:0035912)
